Gene list: Completed Suicide
Species: Homo sapiens
Database: Harmonizome dataset DisGeNET Gene-Phenotype Associations
Link: https://www.disgenet.org/browser/0/1/0/C0852733
Set type: phenotype
Association: gene-phenotype associations curated from genetic association studies
Measurement: genetic association by data aggregation from genome-wide association and other genetic association studies

Genes (32):
- ACE (angiotensin I converting enzyme)
- ACP1 (acid phosphatase 1)
- AGBL2 (AGBL carboxypeptidase 2)
- APH1B (aph-1B gamma-secretase subunit)
- BDNF (brain derived neurotrophic factor)
- CDH10 (cadherin 10)
- CDH9 (cadherin 9)
- DISC1 (DISC1 scaffold protein)
- FKBP5 (FKBP prolyl isomerase 5)
- FTO (FTO alpha-ketoglutarate dependent dioxygenase)
- GAD1 (glutamate decarboxylase 1)
- GAD2 (glutamate decarboxylase 2)
- HTR1A (5-hydroxytryptamine receptor 1A)
- LSAMP (limbic system associated membrane protein)
- MAOA (monoamine oxidase A)
- MTHFR (methylenetetrahydrofolate reductase)
- NGFR (nerve growth factor receptor)
- NOS1 (nitric oxide synthase 1)
- NRXN1 (neurexin 1)
- NTRK2 (neurotrophic receptor tyrosine kinase 2)
- OXTR (oxytocin receptor)
- PPP1R1B (protein phosphatase 1 regulatory inhibitor subunit 1B)
- REN (renin)
- SIRT1 (sirtuin 1)
- SLC6A4 (solute carrier family 6 member 4)
- SP110 (SP110 nuclear body protein)
- STAR (steroidogenic acute regulatory protein)
- SUCLA2 (succinate-CoA ligase ADP-forming subunit beta)
- TPH1 (tryptophan hydroxylase 1)
- TPH2 (tryptophan hydroxylase 2)
- WFS1 (wolframin ER transmembrane glycoprotein)
- YWHAE (tyrosine 3-monooxygenase/tryptophan 5-monooxygenase activation protein epsilon)
